GO term: magnesium ion binding
Species: Bos taurus
Database: Gene Ontology annotations
Description: Binding to a magnesium (Mg) ion.
Identifier: GO:0000287
Synonyms: magnesium binding; Mg binding
Parent terms: is a metal ion binding
Aspect: molecular function
Evidence codes: IBA biological aspect of ancestor; IDA direct assay; IEA electronic annotation; ISS sequence or structural similarity; NAS non-traceable author statement

Genes annotated directly (17):
- THTPA (thiamine triphosphatase): enables, ISS; IBA
- HPRT1 (hypoxanthine phosphoribosyltransferase 1): enables, ISS; IBA
- PSPH (phosphoserine phosphatase): enables, IEA; ISS; IBA
- SRR (serine racemase): enables, IEA; ISS; IBA
- FEN1 (flap structure-specific endonuclease 1): enables, IBA; IEA
- ENOSF1 (enolase superfamily member 1): enables, ISS; IBA
- MSH2 (mutS homolog 2): contributes to, IEA
- DHX36 (DEAH-box helicase 36): enables, IDA PMID:29899445; ISS; IEA
- DUT (deoxyuridine triphosphatase): enables, IEA; IBA
- F9 (coagulation factor IX): enables, IDA PMID:12695512
- POLR2A (RNA polymerase II subunit A): enables, IDA PMID:26789250
- PAPOLA (poly(A) polymerase alpha): enables, IDA PMID:15328606
- E1BA06: enables, IBA
- CIB1 (calcium and integrin binding 1): enables, IBA
- IMPA1 (inositol monophosphatase 1): enables, IDA PMID:9462881
- PDP1 (pyruvate dehydrogenase phosphatase catalytic subunit 1): enables, NAS PMID:15897476; IDA PMID:17532339
- TNNI3 (troponin I3, cardiac type): enables, IDA PMID:2933134

Genes annotated directly: enables, IEA; ISS (15):
PGP, MTHFD2, XYLT2, ADPRS, IDH3A, IDH2, CDC123, ADPRH, DCTPP1, NUDT16, ANGEL2, IDH3G, IDH1, GSS, PDXP

Genes annotated directly: enables, IEA (162):
A0AAA9T4D8 A0ABI0P0L4 AASDHPPT ABL1 ABL2 ADCY10 ADCY2 ADCY3 ADCY4 ADCY5 ADCY6 ADCY7 ADCY9 ADPRHL1 ADSS1 ADSS2 ATP10A ATP10B ATP10D ATP11A ATP11B ATP11C ATP4A ATP8A1 ATP8A2
ATP8B1 ATP8B2 ATP8B3 ATP8B4 ATP9A ATP9B BRSK2 CDC42BPG CIB4 COMT DIS3L2 DRG1 DRG2 DYRK2 ENDOV ENO1 ENO2 ENO3 ENO4 ENOPH1 ERN1 ERN2 EXD2 FARSB GEM
GEN1 GTPBP10 GTPBP3 GTPBP4 GUCY1A2 GUCY2C GUCY2D GUCY2F HACL1 HACL2 HMGCL HPGDS IDH3B IRAK3 IRAK4 ITPK1 KCNIP3 LATS1 LIG4 LOC100298830 LOC112441535 LOC132342096 LOC516849 LOC534181 LOC536660
LRRK2 MAP2K7 MAP3K20 MAP3K6 MAP3K7 MARK1 MARK2 MAST1 MAST2 MAST3 MAST4 ME1 MORC2 MTG2 MTPAP NEK6 NIM1K NLK NME1 NPR1 NT5C1A NT5C1B NT5C3A NT5C3B NUAK2
NUDT19 NUDT5 NUDT7 OLA1 OXSR1 PCK1 PGM1 PGM2 PGM3 PGM5 PIF1 PKLR PKM PLK1 POLH POLI POLK POLQ POLR1A PPA1 PPA2 PPM1A PPM1B PPM1N PRIM1
PRKACA PRPS1 PRPS1L1 PRPS2 PRPSAP1 PRPSAP2 RAP2A REV1 RNASEH1 RPS6KA1 RPS6KA2 RPS6KA3 RPS6KA4 RPS6KA5 RPS6KA6 SIK1 SIK2 SNCA SNRK SRPK1 SRPK2 STK11 STK26 SUCLA2 SUCLG2
TDG THG1L TOP2A TREX1 TSSK1 TSSK2 TSSK3 TSSK4 TSSK6 WEE1 WEE2 WRN

Genes annotated directly: enables, ISS; IEA (4):
ILK REXO2 TDP2 NUDT3

Genes annotated directly: enables, ISS (12):
- ALPI (alkaline phosphatase, intestinal)
- EYA2 (EYA transcriptional coactivator and phosphatase 2)
- RAN (RAN, member RAS oncogene family)
- TUFM (Tu translation elongation factor, mitochondrial)
- DXO (decapping exoribonuclease)
- GNAI1 (G protein subunit alpha i1)
- RHOT1 (ras homolog family member T1)
- TPPP (tubulin polymerization promoting protein)
- RHOT2 (ras homolog family member T2)
- ENDOG (endonuclease G)
- MVK (mevalonate kinase)
- NUDT12 (nudix hydrolase 12)
